intellectual developmental disorder, X-linked 41
Homo sapiens, GenCC gene-disease validity submissions

Identifier: MONDO:0010451

Genes (1):
- GDI1 (GDP dissociation inhibitor 1): moderate (x-linked, Ambry Genetics); strong (x-linked, Labcorp Genetics (formerly Invitae)) PMID:962076 PMID:9106537; limited (x-linked, G2P) PMID:9620768 PMID:21736009; strong (x-linked, PanelApp Australia) PMID:9620768 PMID:9668174
